# Transient Acantholytic Dermatosis

Organism: Homo sapiens
Source: Enrichr library Rare Diseases AutoRIF Gene Lists
Set type: genes associated with a disease
Resource: https://amp.pharm.mssm.edu/geneshot/

Genes (36):
- KRT5 (keratin 5)
- PDCD1 (programmed cell death 1)
- CD79A (CD79a molecule)
- MBL2 (mannose binding lectin 2)
- BRAF (B-Raf proto-oncogene, serine/threonine kinase)
- TUB (TUB bipartite transcription factor)
- PTK2 (protein tyrosine kinase 2)
- LAT (linker for activation of T cells)
- CD4 (CD4 molecule)
- PCNA (proliferating cell nuclear antigen)
- TTPA (alpha tocopherol transfer protein)
- ATP2C2 (ATPase secretory pathway Ca2+ transporting 2)
- KRT7 (keratin 7)
- SDC1 (syndecan 1)
- PNP (purine nucleoside phosphorylase)
- C3 (complement C3)
- CIC (capicua transcriptional repressor)
- FOXP3 (forkhead box P3)
- PRKN (parkin RBR E3 ubiquitin protein ligase)
- CA2 (carbonic anhydrase 2)
- MASP2 (MBL associated serine protease 2)
- DSP (desmoplakin)
- CYP19A1 (cytochrome P450 family 19 subfamily A member 1)
- CEACAM5 (CEA cell adhesion molecule 5)
- AUH (AU RNA binding methylglutaconyl-CoA hydratase)
- EGF (epidermal growth factor)
- BAD (BCL2 associated agonist of cell death)
- ITCH (itchy E3 ubiquitin protein ligase)
- CD44 (CD44 molecule (IN blood group))
- ATP2A2 (ATPase sarcoplasmic/endoplasmic reticulum Ca2+ transporting 2)
- AVIL (advillin)
- STAR (steroidogenic acute regulatory protein)
- DSG1 (desmoglein 1)
- BCR (BCR activator of RhoGEF and GTPase)
- ATP2C1 (ATPase secretory pathway Ca2+ transporting 1)
- CD5 (CD5 molecule)
